Organism: Homo sapiens
Source: DisGeNET, all sources
Class: Disease or Syndrome

Score 0.3 or more (1):
HSD3B2

Score 0.1 to 0.3 (1):
CHST3

Score below 0.1, mostly text-mined (7):
POMC HSD17B3 CGA MT2A MTNR1B TMPRSS6 LINC01194

Disease: 3 beta-Hydroxysteroid dehydrogenase deficiency
UMLS: C0342471
